Cell type: Stem cell, Skeletal muscle
Species: Homo sapiens
Database: CellMarker 2.0
Cell Ontology: CL:0000034
Papers: A Human Skeletal Muscle Atlas Identifies the Trajectories of Stem and Progenitor Cells across Development and from Human Pluripotent Stem Cells. Cell stem cell 2020 (PMID 32396864)
Tissue: Skeletal muscle
Condition: normal

Marker genes (1):
- PAX7 (paired box 7): experiment (PMID 32396864)
